Set: GOMF_SINGLE_STRANDED_DNA_ENDONUCLEASE_ACTIVITY
Species: Mus musculus
Database: MSigDB 2026.2.Mm, GO molecular function
Description: single-stranded DNA endonuclease activity
Exact source: GO:0000014

Members (14):
Aste1 Bivm Dclre1c Ercc1 Ercc4 Ercc5 Mre11a Ptbp1 Rad50 Rbbp8 Setmar Snd1 Xrcc1 Xrcc4
